# lilrb1

Organism: Homo sapiens
Source: Harmonizome dataset GeneRIF Biological Term Annotations
Set type: biological term
Association: gene-biological term associations from literature-supported statements describing functions of genes
Measurement: association by literature curation

leukocyte immunoglobulin-like receptor, subfamily B (with TM and ITIM domains), member 1. This gene is a member of the leukocyte immunoglobulin-like receptor (LIR) family, which is found in a gene cluster at chromosomal region 19q13.4. The encoded protein belongs to the subfamily B class of LIR receptors which contain two or four extracellular immunoglobulin domains, a transmembrane domain, and two to four cytoplasmic immunoreceptor tyrosine-based inhibitory motifs (ITIMs). The receptor is expressed on immune cells where it binds to MHC class I molecules on antigen-presenting cells and transduces a negative signal that inhibits stimulation of an immune response. It is thought to control inflammatory responses and cytotoxicity to help focus the immune response and limit autoreactivity. Multiple transcript variants encoding different isoforms have been found for this gene. [provided by RefSeq, Jul 2008] (NCBI Entrez Gene Database, 10859)

Genes (6):
LILRB2 HLA-G JUN LILRB1 JUND LILRB3
